Curated Gene Ontology annotations of one organism
Evidence codes: ISS sequence or structural similarity

cytoskeleton (cellular component, GO:0005856)
- actb (Beta-actin): located in, ISS

dense body (cellular component, GO:0097433)
- actb: located in, ISS

focal adhesion (cellular component, GO:0005925)
- actb: located in, ISS

plasma membrane (cellular component, GO:0005886)
- actb: located in, ISS

Organism: Lateolabrax japonicus
